Organism: Homo sapiens
Source: Enrichr library ARCHS4 TFs Coexp
Set type: genes whose expression correlates most with the named gene across public RNA-seq samples
Resource: http://amp.pharm.mssm.edu/archs4

Genes (299):
TSPYL6, NANOGNB, ZNF723, HNRNPCL3, AL022067.1, ZAR1, RP11-561N12.2, ZNF705G, RP11-347H15.5, METTL21A, ZNF394, EBLN1, PRAMEF11, IL17B, NOL9, DPRX, CDR2, ZSCAN5C, MKRN6P, TRIM51BP, AL136097.1, ZNF597, VCX3A, USP7, PADI6,
RHEBL1, MED26, TRIM75, RP11-88I21.1, ATG5, CXorf49, PRAMEF6, OR8G5, YY1, NOC2LP2, GTF2F2, LARP1B, AC017081.1, POLR1G, TCL1A, EIF4A3, DUSP18, TRPC7, PRAMEF22, MED6, SNAI1P1, DPPA3, AC012512.1, TBPL1, RP11-544M22.13,
OVOL2, PRAMEF8, HYLS1, ZNF679, RP13-492C18.2, LYAR, AC109486.1, TPRX2, PRAMEF26, MFAP1, CFAP58, DNAJC15, RP11-409C19.2, TAS1R1, RBP7, WDR45, UQCC4, ELOBP2, OOEP, KHDC1P1, ZNF716, ZNF479, NLRP9, MFSD2A, SSX2B,
CCDC178, SPATA2, ZP2, RPF1, LYPD4, DDI2, H1-7, ZNF728, AC226119.4, PRAMEF19, AC005682.6, SOX15, TRIM53AP, CENPA, TGS1, HNRNPCL2, ARGFX, RP11-341D18.2, SLC6A5, CTB-25J19.1, HIPK4, HDGFL1, ZSCAN4, RHOXF2B, ABCF2,
HNRNPCL4, RP11-554D14.4, BAK1, AC009060.1, SNAPC2, ZNF735, GINS3, GPATCH4, FMR1NB, ATG3, RP11-1217F2.22, PABPN1L, ZIM3, BIK, RFPL4A, HSF2BP, CUL2, RNF125, AC078899.3, DLEU7, AC073333.1, RNF113A, AC026248.1, HHLA2, ZNF296,
DMRTB1, RSPH10B, FKBPL, CCNE1, SERTAD1, VN2R19P, TEX13D, PKD1L3, SLC35E4, MBD3L2, YPEL2, RPS13, ABCC6P1, CCNA1, CCNQ, RP11-402P6.15, ATP5PBP7, AF111168.1, ATG9B, KHDC1L, COX7B2, EZHIP, UBE2C, AC008810.1, DPPA2,
DUXA, GFOD1, ZNF668, FAM151A, ZNF830, ZNF736P9Y, PRAMEF17, TUBBP5, ALPG, PRAMEF12, RP11-402P6.12, PRSS58, PRAMEF27, PRAMEF20, SPMIP9, FKBP6, ZNF581, ALG1L15P, TIMM8A, CCDC73, YRDC, C12orf43, AC136612.1, SIAH1, AC017081.3,
EOLA2, DPPA3P2, RHOXF2, PRAMEF15, MBD3L3, PRAMEF18, OOSP2, AURKC, TPRX1, NUBPL, TRIM61, PRAMEF25, ZNF280A, RP3-454G6.2, ZNF534, GIP, PRAMEF1, RRM2, SSX6P, TAFA3, GEMIN8P4, GDF9, MAGEA12, NRBF2, SSX4,
BECN2, RP11-265D19.6, NAALADL2, MKRN4P, FAM162B, AC133551.1, ADAD1, RP11-20I20.1, ORC6, KHDC3L, MSRA, ZP4, MT-ND1, RP11-24B13.2, DUXB, TRIM43, PRAMEF5, PRAMEF4, TOPAZ1, MAPRE1, NUFIP1, RFPL4AL1, TKTL1, AC009022.1, PTGR3,
RBM46, PSORS1C2, B3GNT7, CXorf49B, DPPA5, RBMY1A1, RP11-154D6.2, SLC25A31, TBPL2, AL135745.1, BTN1A1, RBMY1J, FBXO5, ATP1B3P1, RP5-928E24.4, TAF4B, EID3, ZP1, SSX4B, C2CD3, CCNB1, TUBB8P8, NPM2, ARB2BP, EIF4E1B,
NLRP13, HNRNPCL1, ZNF705D, RP11-257K9.8, SSX2, TOR1B, GATA6, TEX19, MAJIN, AMD1, ELOF1, ARL4D, PDCL3, MAEL, LEUTX, ESS2, PRAMEF14, BZW1P2, SERTAD3, SLC38A8, NAA11, DDX43, CPEB1, RP11-1137G4.4, KHDC1,
RP11-432M8.17, SNAI1, MEIKIN, BRDT, TMEM92, AC004813.1, TRIM60, MAGEA2, PRAMEF9, NIP7, FRAT2, CDC25A, H1-8, CLP1, TCF24, NFATC2IP, ACTL8, KLF17, SPDYC, MTCO1P42, C1DP2, GPATCH3, RFPL4B, TPTE

Gene list: FOXR1 human tf ARCHS4 coexpression
